# positive regulation of intracellular transport

Organism: Gallus gallus
Source: Gene Ontology annotations
Aspect: biological process
Evidence codes: IEA electronic annotation

Any process that activates or increases the frequency, rate or extent of the directed movement of substances within cells.

Genes annotated directly (3):
- NUMA1 (nuclear mitotic apparatus protein 1): involved in, IEA
- MLC1 (megalencephalic leukoencephalopathy with subcortical cysts 1): involved in, IEA
- DYNC1H1 (dynein cytoplasmic 1 heavy chain 1): involved in, IEA

Further genes annotated to more specific terms (70):
- ACTN2 (actinin alpha 2)
- B3GAT3 (beta-1,3-glucuronyltransferase 3)
- BAG3 (BCL2 associated athanogene 3)
- BORCS5 (BLOC-1 related complex subunit 5)
- CAMK1 (calcium/calmodulin dependent protein kinase I)
- CDH1 (cadherin 1)
- CEP131 (centrosomal protein 131)
- CEP290 (centrosomal protein 290)
- CPSF6 (cleavage and polyadenylation specific factor 6)
- DAB2 (DAB adaptor protein 2)
- DCTN1 (dynactin subunit 1)
- ECT2 (epithelial cell transforming 2)
- EP300 (E1A binding protein p300)
- EZR (ezrin)
- GAS6 (growth arrest specific 6)
- GRK2 (G protein-coupled receptor kinase 2)
- HCLS1 (hematopoietic cell-specific Lyn substrate 1)
- HDAC3 (histone deacetylase 3)
- HYAL2 (hyaluronidase 2)
- IPO5 (importin 5)
- JUP (junction plakoglobin)
- KHDRBS1 (KH RNA binding domain containing, signal transduction associated 1)
- KIF20B (kinesin family member 20B)
- LDLRAP1 (low density lipoprotein receptor adaptor protein 1)
- LOC107049991 (EH domain-containing protein 2-like)
- MLLT6 (MLLT6, PHD finger domain containing)
- MSN (moesin)
- NEDD4 (NEDD4 E3 ubiquitin protein ligase)
- NF2 (neurofibromin 2)
- NF2L (neurofibromin 2-like)
- NRDE2 (NRDE-2, necessary for RNA interference, domain containing)
- OAZ1 (ornithine decarboxylase antizyme 1)
- OAZ2 (ornithine decarboxylase antizyme 2)
- PCM1 (pericentriolar material 1)
- PDCD10 (programmed cell death 10)
- PIK3R1 (phosphoinositide-3-kinase regulatory subunit 1)
- PIK3R2 (phosphoinositide-3-kinase regulatory subunit 2)
- PLK3 (polo like kinase 3)
- PRKD1 (protein kinase D1)
- PRPF4B (pre-mRNA processing factor 4B)
- PRR5L (proline rich 5 like)
- PTPN22 (protein tyrosine phosphatase non-receptor type 22)
- PTPN23 (protein tyrosine phosphatase, non-receptor type 23)
- RAB21 (RAB21, member RAS oncogene family)
- RAB7L1 (RAB7, member RAS oncogene family-like 1)
- RAN (RAN, member RAS oncogene family)
- RAPGEF3 (Rap guanine nucleotide exchange factor 3)
- RBM22 (RNA binding motif protein 22)
- RDX (radixin)
- RIOK2 (RIO kinase 2)
- RIPOR1 (RHO family interacting cell polarization regulator 1)
- RUFY4 (RUN and FYVE domain containing 4)
- SCP2 (sterol carrier protein 2)
- SFN (stratifin)
- SORL1 (sortilin related receptor 1)
- STK11 (serine/threonine kinase 11)
- STX11 (syntaxin 11)
- STX18 (syntaxin 18)
- TARDBP (TAR DNA binding protein)
- TBC1D20 (TBC1 domain family member 20)
- TENM1 (teneurin transmembrane protein 1)
- TPR (translocated promoter region, nuclear basket protein)
- TRIM28 (tripartite motif containing 28)
- UBR5 (ubiquitin protein ligase E3 component n-recognin 5)
- XPO4 (exportin 4)
- YWHAE (tyrosine 3-monooxygenase/tryptophan 5-monooxygenase activation protein epsilon)
- ZC3H12A (zinc finger CCCH-type containing 12A)
- ZFAND1 (zinc finger AN1-type containing 1)
- ZIC1 (Zic family member 1)
- ZPR1 (ZPR1 zinc finger)

Identifier: GO:0032388
Synonyms: up regulation of intracellular transport; up-regulation of intracellular transport; upregulation of intracellular transport
Parent terms: is a regulation of intracellular transport; is a positive regulation of cellular process; is a positive regulation of transport
Regulates: positively regulates intracellular transport
Child terms with annotated genes: positive regulation of intracellular lipid transport (2); positive regulation of nucleocytoplasmic transport (35); positive regulation of intracellular protein transport (45); positive regulation of vesicle transport along microtubule (2); positive regulation of ER to Golgi vesicle-mediated transport (3); positive regulation of vacuolar transport (1); positive regulation of intraciliary retrograde transport (1); positive regulation of early endosome to late endosome transport (8); positive regulation of retrograde axon cargo transport (1); positive regulation of endocytic recycling (3)
